Organism: Homo sapiens
Source: Harmonizome dataset HMDB Metabolites of Enzymes
Set type: metabolite
Association: protein-metabolite associations by manual literature curation
Measurement: association by literature curation

Genes (7):
- TRPM2 (transient receptor potential cation channel subfamily M member 2)
- BST1 (bone marrow stromal cell antigen 1)
- ADPRM (ADP-ribose/CDP-alcohol diphosphatase, manganese dependent)
- NUDT5 (nudix hydrolase 5)
- ADPRH (ADP-ribosylarginine hydrolase)
- NUDT9 (nudix hydrolase 9)
- CD38 (CD38 molecule)

Gene list: Adenosine diphosphate ribose
Link: http://www.hmdb.ca/metabolites/HMDB01178
